Set: MP_ENLARGED_FLOOR_PLATE
Species: Mus musculus
Database: MSigDB 2026.2.Mm, Mammalian Phenotype Ontology
Description: increased size of the specialized glial structure (non-neuronal cells) situated at the ventral midline of the embryonic neural tube; this structure spans the anteroposterior axis from the midbrain to the tail regions, separating the left and right basal plates of the developing neural tube, and serves as an organizer to ventralize tissues in the embryo as well as to guide neuronal positioning and differentiation along the dorsoventral axis of the neural tube
Exact source: MP:0012675

Members (5):
- Dll1 (delta like canonical Notch ligand 1)
- Gpr161 (G protein-coupled receptor 161)
- Ptk7 (PTK7 protein tyrosine kinase 7)
- Rtel1 (regulator of telomere elongation helicase 1)
- Vangl2 (VANGL planar cell polarity 2)
